Set: MAX_MCF-7_hg19_1
Species: Homo sapiens
Database: Harmonizome dataset ENCODE Transcription Factor Binding Site Profiles
Set type: transcription factor binding site profile
Association: gene-transcription factor binding site profile associations by binding of transcription factor near transcription start site of gene in cell line
Measurement: transcription factor DNA-binding by ChIP-seq

Genes (2163):
AAAS AACS AADAT AAGAB AAK1 AAMDC AAMP AANAT AAR2 AARD AARS1 AARS2 AARSD1 AASDH AASDHPPT AATF ABCA1 ABCA11P ABCA17P ABCA2 ABCA3 ABCA5 ABCA7 ABCB10 ABCB6
ABCB8 ABCB9 ABCC1 ABCC10 ABCC3 ABCC4 ABCC5 ABCD1 ABCD3 ABCD4 ABCE1 ABCF2 ABCF3 ABCG2 ABHD10 ABHD11 ABHD12 ABHD13 ABHD14A ABHD14A-ACY1 ABHD14B ABHD15 ABHD17A ABHD17B ABHD17C
ABHD18 ABHD2 ABHD3 ABHD4 ABHD5 ABHD6 ABHD8 ABI1 ABI2 ABL1 ABL2 ABLIM2 ABLIM3 ABRACL ABT1 ABTB1 ABTB2 ABTB3 ACAA1 ACACA ACAD10 ACAD11 ACAD8 ACAD9 ACADL
ACADM ACADS ACADSB ACADVL ACAP2 ACAP3 ACAT1 ACAT2 ACBD3 ACBD4 ACBD5 ACBD6 ACBD7 ACCS ACD ACE ACER1 ACER2 ACER3 ACHE ACIN1 ACKR3 ACLY ACO1 ACO2
ACOT13 ACOT2 ACOT4 ACOT7 ACOT8 ACOT9 ACOX1 ACOX3 ACOXL ACP1 ACP2 ACP6 ACRBP ACSF3 ACSL1 ACSL3 ACSM3 ACSS1 ACSS2 ACSS3 ACTA2 ACTB ACTG1 ACTL10 ACTL6A
ACTL8 ACTMAP ACTN1 ACTN3 ACTN4 ACTR10 ACTR1A ACTR1B ACTR2 ACTR3 ACTR3B ACTR3C ACTR5 ACTR6 ACTR8 ACTRT3 ACVR1 ACVR1B ACVR1C ACVR2A ACVR2B ACY1 ACYP1 ACYP2 ADA
ADAM10 ADAM12 ADAM15 ADAM17 ADAM22 ADAM32 ADAM8 ADAM9 ADAMTS14 ADAMTS15 ADAMTS17 ADAMTS19 ADAMTS3 ADAMTS7 ADAMTSL2 ADAMTSL3 ADAMTSL4 ADAMTSL5 ADAP1 ADAP2 ADAR ADARB1 ADARB2 ADARB2-AS1 ADAT1
ADAT2 ADAT3 ADCK1 ADCK2 ADCK5 ADCY1 ADCY3 ADCY4 ADCY5 ADCY6 ADCY9 ADCYAP1 ADD1 ADD2 ADGRA3 ADGRE2 ADGRE5 ADGRF2P ADGRF3 ADGRF4 ADGRG1 ADGRG6 ADGRV1 ADH5 ADHFE1
ADI1 ADIPOR1 ADIPOR2 ADIRF ADISSP ADK ADM ADNP ADNP2 ADO ADORA1 ADORA2B ADPGK ADPRH ADPRM ADPRS ADRA2A ADRA2B ADRA2C ADRB2 ADRM1 ADSL ADSS1 ADSS2 AEBP2
AEN AFAP1 AFAP1L1 AFF1 AFF4 AFG3L1P AFG3L2 AFMID AFTPH AGA AGAP1 AGAP11 AGAP2 AGAP3 AGBL2 AGBL3 AGBL5 AGFG2 AGGF1 AGK AGL AGMAT AGO1 AGO2 AGO3
AGO4 AGPAT1 AGPAT2 AGPAT3 AGPAT5 AGRN AGTPBP1 AGTRAP AGXT AHCTF1 AHCY AHCYL1 AHCYL2 AHDC1 AHI1 AHNAK AHR AHSA1 AHSA2P AHSG AIDA AIF1L AIFM1 AIFM2 AIG1
AIMP1 AIMP2 AIP AIRIM AJAP1 AJM1 AJUBA AK1 AK2 AK3 AK4 AK7 AK8 AKAP1 AKAP10 AKAP11 AKAP13 AKAP17A AKAP5 AKAP7 AKAP8 AKAP8L AKAP9 AKIP1 AKIRIN1
AKIRIN2 AKR1A1 AKR1E2 AKR7A2 AKT1S1 AKT2 AKTIP ALAD ALAS1 ALCAM ALDH16A1 ALDH18A1 ALDH1A2 ALDH1A3 ALDH1B1 ALDH1L2 ALDH3A2 ALDH3B1 ALDH4A1 ALDH5A1 ALDH6A1 ALDH7A1 ALDH9A1 ALDOA ALDOC
ALG1 ALG10 ALG10B ALG11 ALG12 ALG13 ALG14 ALG1L1P ALG2 ALG3 ALG5 ALG6 ALG8 ALKBH1 ALKBH2 ALKBH3 ALKBH4 ALKBH5 ALKBH6 ALKBH7 ALKBH8 ALMS1 ALOX5 ALOXE3 ALPK3
ALS2 ALYREF AMACR AMD1 AMDHD1 AMDHD2 AMER1 AMER3 AMIGO1 AMIGO3 AMN1 AMOTL1 AMOTL2 AMPD2 AMPH AMZ2 AMZ2P1 ANAPC1 ANAPC10 ANAPC11 ANAPC13 ANAPC15 ANAPC16 ANAPC2 ANAPC4
ANAPC5 ANAPC7 ANG ANGEL1 ANGEL2 ANGPTL4 ANGPTL5 ANK2 ANK3 ANKAR ANKEF1 ANKFY1 ANKH ANKHD1 ANKHD1-EIF4EBP3 ANKIB1 ANKLE1 ANKLE2 ANKMY1 ANKMY2 ANKRA2 ANKRD10 ANKRD11 ANKRD12 ANKRD13A
ANKRD13B ANKRD13C ANKRD13D ANKRD16 ANKRD17 ANKRD18A ANKRD18B ANKRD18DP ANKRD19P ANKRD2 ANKRD20A5P ANKRD22 ANKRD24 ANKRD26 ANKRD27 ANKRD28 ANKRD31 ANKRD33B ANKRD34A ANKRD34B ANKRD35 ANKRD36 ANKRD36B ANKRD36BP2 ANKRD37
ANKRD39 ANKRD40 ANKRD42 ANKRD44 ANKRD46 ANKRD49 ANKRD50 ANKRD52 ANKRD54 ANKRD6 ANKRD63 ANKRD9 ANKS1A ANKS1B ANKS3 ANKS6 ANKZF1 ANLN ANO10 ANO6 ANO8 ANOS1 ANP32A ANP32B ANP32E
ANTXR1 ANTXR2 ANXA11 ANXA2 ANXA2R ANXA3 ANXA4 ANXA5 ANXA6 ANXA7 ANXA9 AOPEP AP1AR AP1B1 AP1G1 AP1G2 AP1M1 AP1M2 AP1S1 AP1S2 AP1S3 AP2A1 AP2A2 AP2B1 AP2M1
AP2S1 AP3B1 AP3B2 AP3D1 AP3M1 AP3M2 AP3S1 AP3S2 AP4B1 AP4E1 AP4M1 AP4S1 AP5M1 AP5S1 AP5Z1 APAF1 APBA1 APBA3 APBB1IP APBB2 APBB3 APC APCDD1 APEH APEX1
APH1A APH1B API5 APIP APLF APLP1 APLP2 APMAP APOBEC3B APOD APOL2 APOLD1 APOM APOO APP APPL1 APPL2 APRT AQP11 AQP3 AQP5 AQR ARAF ARAP1 ARAP2
ARAP3 ARC ARCN1 AREL1 ARF1 ARF3 ARF4 ARF5 ARF6 ARFGAP1 ARFGAP2 ARFGAP3 ARFGEF1 ARFGEF3 ARFIP1 ARFIP2 ARFRP1 ARG2 ARGLU1 ARHGAP1 ARHGAP10 ARHGAP11A ARHGAP11B ARHGAP12 ARHGAP18
ARHGAP19 ARHGAP19-SLIT1 ARHGAP21 ARHGAP22 ARHGAP26 ARHGAP27 ARHGAP29 ARHGAP33 ARHGAP42 ARHGAP44 ARHGAP5 ARHGAP5-AS1 ARHGAP8 ARHGDIA ARHGDIG ARHGEF1 ARHGEF10 ARHGEF11 ARHGEF12 ARHGEF16 ARHGEF17 ARHGEF18 ARHGEF19 ARHGEF2 ARHGEF25
ARHGEF26 ARHGEF26-AS1 ARHGEF28 ARHGEF3 ARHGEF39 ARID1A ARID1B ARID2 ARID3A ARID3B ARID4A ARID4B ARID5A ARIH1 ARIH2 ARIH2OS ARK2N ARL1 ARL11 ARL13B ARL14EP ARL15 ARL16 ARL2 ARL2-SNX15
ARL2BP ARL3 ARL4A ARL5A ARL5B ARL6 ARL6IP1 ARL6IP4 ARL6IP5 ARL6IP6 ARL8A ARL8B ARMC1 ARMC10 ARMC2 ARMC3 ARMC5 ARMC6 ARMC7 ARMC8 ARMC9 ARMCX1 ARMCX5 ARMCX5-GPRASP2 ARMCX6
ARMH1 ARMH3 ARMH4 ARNT ARNT2 ARPC1A ARPC1B ARPC2 ARPC3 ARPC4 ARPC4-TTLL3 ARPC5 ARPC5L ARPP19 ARRB1 ARRB2 ARRDC1 ARRDC1-AS1 ARRDC2 ARRDC3 ARRDC4 ARSA ARSB ARSD ARSK
ART5 ARV1 ARVCF ASAH1 ASAH2B ASAP1 ASAP2 ASB1 ASB13 ASB16-AS1 ASB3 ASB6 ASB7 ASB8 ASB9 ASCC1 ASCC2 ASCC3 ASCL1 ASCL2 ASF1A ASF1B ASH1L ASH2L ASIC1
ASIC3 ASL ASNS ASNSD1 ASPH ASPHD1 ASPM ASPSCR1 ASRGL1 ASS1 ASTE1 ASXL1 ASXL2 ATAD1 ATAD2 ATAD2B ATAD3A ATAD3B ATAD5 ATE1 ATF1 ATF2 ATF4 ATF5 ATF6
ATF6B ATF7 ATF7IP ATF7IP2 ATG10 ATG101 ATG12 ATG13 ATG14 ATG16L1 ATG16L2 ATG2A ATG2B ATG3 ATG4B ATG4C ATG4D ATG5 ATG7 ATG9A ATG9B ATIC ATL1 ATL2 ATL3
ATM ATMIN ATN1 ATOH7 ATOH8 ATOX1 ATP10D ATP11A ATP11B ATP13A1 ATP13A2 ATP1A1 ATP1A1-AS1 ATP1B1 ATP1B3 ATP2A1 ATP2A2 ATP2C2 ATP5F1A ATP5F1B ATP5F1C ATP5F1D ATP5F1E ATP5IF1 ATP5MC1
ATP5MC2 ATP5MC3 ATP5ME ATP5MF ATP5MF-PTCD1 ATP5MG ATP5MJ ATP5PB ATP5PD ATP5PF ATP5PO ATP6AP1 ATP6V0A1 ATP6V0A2 ATP6V0B ATP6V0C ATP6V0D1 ATP6V0E1 ATP6V0E2 ATP6V1A ATP6V1B2 ATP6V1C1 ATP6V1C2 ATP6V1D ATP6V1E1
ATP6V1G1 ATP6V1H ATP7A ATP7B ATP8A1 ATP8B1 ATP8B2 ATP9A ATP9B ATPAF1 ATPAF2 ATR ATRAID ATRIP ATRN ATRX ATXN1 ATXN10 ATXN1L ATXN2 ATXN2L ATXN3 ATXN7 ATXN7L1 ATXN7L2
ATXN7L3 ATXN7L3B AUH AUNIP AUP1 AURKA AURKAIP1 AURKB AUTS2 AVEN AVL9 AVPI1 AXDND1 AXIN1 AXIN2 AZI2 AZIN1 B2M B3GALNT1 B3GALNT2 B3GALT4 B3GALT6 B3GAT2 B3GAT3 B3GLCT
B3GNT1 B3GNT3 B3GNT4 B3GNT9 B4GALNT1 B4GALNT2 B4GALNT3 B4GALNT4 B4GALT1 B4GALT2 B4GALT3 B4GALT4 B4GALT5 B4GALT7 B9D1 B9D2 BABAM2 BACC1 BACE2 BACH2 BAD BAG1 BAG2 BAG3 BAG4
BAG5 BAGE BAGE2 BAGE3 BAGE4 BAGE5 BAHD1 BAIAP2L1 BAK1 BAMBI BANF1 BANP BAP1 BARD1 BARHL1 BASP1 BATF BATF3 BAX BAZ1A BAZ1B BAZ2A BAZ2B BBC3 BBIP1
BBLN BBOF1 BBS1 BBS10 BBS12 BBS2 BBS4 BBS5 BBS7 BBS9 BCAM BCAP29 BCAP31 BCAR1 BCAR3 BCAT2 BCCIP BCDIN3D BCKDHA BCKDHB BCKDK BCL10 BCL11A BCL2 BCL2L1
BCL2L10 BCL2L11 BCL2L12 BCL2L13 BCL2L2 BCL2L2-PABPN1 BCL3 BCL6 BCL6B BCL7A BCL7B BCL7C BCL9L BCLAF1 BCOR BCRP2 BCS1L BDKRB2 BDNF-AS BDP1 BEAN1 BECN1 BEND3 BEND6 BET1
BET1L BEX2 BEX4 BFAR BFSP1 BHLHA15 BHLHE40 BHLHE41 BICD1 BICD2 BICDL1 BICDL2 BICDL3P BID BIK BIN1 BIRC2 BIRC3 BIRC5 BIRC6 BIRC7 BIVM BKGD BLCAP BLM
BLMH BLNK BLOC1S1 BLOC1S1-RDH5 BLOC1S2 BLOC1S3 BLOC1S4 BLOC1S5 BLOC1S5-TXNDC5 BLOC1S6 BLVRA BLVRB BLZF1 BMAL2 BMF BMI1 BMP1 BMP2K BMP4 BMP6 BMP8A BMP8B BMPR1A BMPR1B BMPR2
BMS1 BMS1P4 BNC1 BNIP1 BNIP2 BNIP3 BNIP3L BNIPL BOC BOD1 BOD1L1 BOK BOK-AS1 BOLA1 BOLA3 BOLA3-DT BOLL BOP1 BORA BORCS6 BPGM BPHL BPNT1 BPTF BRAP
BRAT1 BRCA1 BRCA2 BRCC3 BRD1 BRD3 BRD8 BRD9 BRF1 BRF2 BRI3 BRI3BP BRICD5 BRINP2 BRIX1 BRK1 BRME1 BRMS1 BRMS1L BROX BRPF1 BRPF3 BRSK2 BRWD1 BRWD1-AS1
BSDC1 BSG BSN BSN-DT BSPRY BTAF1 BTBD1 BTBD10 BTBD19 BTBD2 BTBD3 BTBD6 BTBD7 BTBD8 BTBD9 BTC BTD BTF3 BTF3L4 BTG1 BTG2 BTG3 BTN3A2 BTRC BUB1
BUB1B BUB3 BUD13 BUD31 BYSL BZW1 BZW2 C10orf88 C10orf95 C11orf24 C11ORF48 C11orf52 C11orf58 C11orf68 C11orf71 C11orf91 C12orf43 C12orf57 C12orf60 C12orf75 C14orf119 C14orf132 C14orf93 C15orf40 C15orf61
C16orf46 C16orf86 C16orf95 C16orf96 C17orf100 C17orf58 C17orf75 C18ORF21 C18orf32 C19orf12 C19orf25 C19orf33 C19orf44 C19orf47 C19orf48P C19orf53 C19orf73 C1D C1GALT1 C1GALT1C1 C1orf115 C1orf122 C1orf159 C1orf174 C1orf198
C1orf21 C1orf216 C1orf220 C1orf226 C1orf35 C1orf50 C1orf52 C1orf53 C1orf56 C1orf74 C1QB C1QBP C1QL1 C1QTNF1 C1QTNF2 C1QTNF6 C20orf144 C20orf96 C21orf58 C21orf91 C22orf23 C22orf39 C2CD2 C2CD2L C2CD3
C2CD4A C2CD4D C2CD5 C2orf15 C2orf42 C2orf68 C2orf69 C2orf72 C2orf76 C3orf18 C3orf38 C3orf52 C3orf70 C3orf80 C4orf33 C4orf36 C4orf46 C5AR2 C5orf15 C5orf22 C5orf24 C5orf34 C5orf63 C6orf120 C6orf132
C6orf141 C6orf52 C6orf62 C6orf89 C7orf25 C7orf57 C8G C8orf33 C8orf44 C8orf44-SGK3 C8orf48 C8orf58 C8orf76 C8orf82 C9orf163 C9orf40 C9orf43 C9orf50 C9orf72 C9orf78 C9orf85 CA11 CA12 CA13 CA2
CA5B CA5BP1 CA8 CAAP1 CAB39 CAB39L CABIN1 CABLES1 CABLES2 CABP1 CABYR CACFD1 CACNA1G CACNA1H CACNA1S CACNB1 CACNB2 CACNB3 CACNB4 CACNG4 CACTIN CACTIN-AS1 CACUL1 CACYBP CAD
CADM1 CADM2 CADM4 CADPS CADPS2 CAGE1 CAHM CALB1 CALCOCO1 CALCOCO2 CALHM2 CALM1 CALM2 CALM3 CALR CALR3 CALU CAMK1 CAMK1D CAMK2B CAMK2D CAMK2G CAMK2N2 CAMKK1 CAMKK2
CAMKMT CAMLG CAMSAP1 CAMSAP2 CAMTA1 CAMTA2 CAND1 CANT1 CANX CAP1 CAP2 CAPN1 CAPN10 CAPN13 CAPN15 CAPN5 CAPN7 CAPNS1 CAPRIN1 CAPRIN2 CAPS2 CAPZA1 CAPZA2 CAPZB CARD19
CARD9 CARF CARHSP1 CARINH CARM1 CARNMT1 CARS1 CARS2 CASC2 CASC3 CASD1 CASKIN2 CASP2 CASP3 CASP6 CASP7 CASP8 CASP8AP2 CASP9 CAST CASZ1 CAT CATSPER2P1 CATSPER3 CATSPERB
CATSPERD CATSPERE CATSPERG CAV1 CAV2 CBFA2T2 CBFB CBL CBLB CBLC CBLL1 CBLN3 CBR1 CBR3 CBR4 CBS CBX1 CBX2 CBX3 CBX3P2 CBX4 CBX5 CBX6 CBX7 CBX8
CBY1 CC2D1A CC2D1B CC2D2B CCAR1 CCAR2 CCDC102B CCDC107 CCDC110 CCDC112 CCDC117 CCDC12 CCDC121 CCDC122 CCDC124 CCDC126 CCDC127 CCDC13 CCDC134 CCDC137 CCDC138 CCDC14 CCDC142 CCDC146 CCDC148
CCDC15 CCDC150 CCDC157 CCDC159 CCDC163 CCDC167 CCDC169 CCDC169-SOHLH2 CCDC170 CCDC171 CCDC174 CCDC175 CCDC177 CCDC18 CCDC180 CCDC185 CCDC186 CCDC22 CCDC24 CCDC25 CCDC28A CCDC28B CCDC32 CCDC34 CCDC38
CCDC39 CCDC40 CCDC42 CCDC43 CCDC47 CCDC50 CCDC51 CCDC57 CCDC59 CCDC6 CCDC61 CCDC62 CCDC66 CCDC69 CCDC7 CCDC71 CCDC71L CCDC77 CCDC78 CCDC82 CCDC83 CCDC85A CCDC85B CCDC85C CCDC86
CCDC87 CCDC88A CCDC88C CCDC9 CCDC90B CCDC92 CCDC93 CCDC97 CCDC9B CCER1 CCK CCM2 CCNA2 CCNB1 CCNB1IP1 CCNB2 CCNC CCND1 CCND3 CCNDBP1 CCNE1 CCNE2 CCNF CCNG1 CCNG2
CCNH CCNI CCNI2 CCNJ CCNJL CCNK CCNL1 CCNL2 CCNO CCNP CCNT1 CCNT2 CCNYL1 CCP110 CCPG1 CCR10 CCRL2 CCS CCSAP CCSER1 CCSER2 CCT2 CCT3 CCT4 CCT5
CCT6A CCT6A2P CCT6A3P CCT6B CCT7 CCT8 CCZ1 CD109 CD14 CD151 CD164 CD274 CD276 CD2AP CD2BP2 CD302 CD320 CD44 CD46 CD47 CD55 CD58 CD59 CD63 CD68
CD82 CD83 CD8A CD99L2 CD99P1 CDADC1 CDC123 CDC14A CDC16 CDC20 CDC20B CDC23 CDC25A CDC25B CDC25C CDC26 CDC27 CDC34 CDC37 CDC37L1 CDC40 CDC42 CDC42BPA CDC42BPB CDC42BPG
CDC42EP1 CDC42EP2 CDC42EP3 CDC42EP4 CDC42EP5 CDC42SE1 CDC42SE2 CDC45 CDC5L CDC6 CDC7 CDC73 CDCA2 CDCA3 CDCA4 CDCA5 CDCA7 CDCA7L CDCA8 CDH1 CDH15 CDH22 CDH24 CDH3 CDHR2
CDIN1 CDIP1 CDIPT CDK1 CDK10 CDK11A CDK11B CDK12 CDK13 CDK14 CDK16 CDK17 CDK18 CDK19 CDK2 CDK20 CDK2AP2 CDK4 CDK5 CDK5R1 CDK5R2 CDK5RAP1 CDK5RAP2 CDK5RAP3 CDK6
CDK7 CDK8 CDK9 CDKAL1 CDKL1 CDKL2 CDKL3 CDKL5 CDKN1B CDKN1C CDKN2AIP CDKN2C CDKN2D CDKN3 CDNF CDON CDPF1 CDR2 CDR2L CDS1 CDS2 CDT1 CDV3 CDYL2 CEACAM19
CEACAM22P CEACAM5 CEACAM8 CEBPA CEBPB CEBPD CEBPG CEBPZ CELF1 CELF6 CELSR1 CELSR2 CELSR3 CEMIP CEMP1 CENATAC CENPA CENPB CENPBD1P CENPC CENPE CENPF CENPH CENPI CENPK
CENPL CENPM CENPN CENPO CENPP CENPQ CENPS CENPS-CORT CENPT CENPU CENPV CENPW CEP104 CEP112 CEP120 CEP126 CEP131 CEP135 CEP15 CEP152 CEP162 CEP164 CEP170 CEP170B CEP19
CEP192 CEP250 CEP290 CEP295 CEP350 CEP41 CEP44 CEP55 CEP57 CEP57L1 CEP63 CEP68 CEP70 CEP72 CEP76 CEP78 CEP83 CEP85 CEP85L CEP89 CEP95 CEP97 CEPT1 CERCAM CERK
CERKL CERS1 CERS2 CERS4 CERS5 CERS6 CERT1 CES2 CETN2 CETN3 CETN4P CFAP119 CFAP157 CFAP184 CFAP20 CFAP20DC CFAP210 CFAP263 CFAP276 CFAP298 CFAP299 CFAP300 CFAP36 CFAP410 CFAP418
CFAP43 CFAP45 CFAP46 CFAP52 CFAP53 CFAP57 CFAP58 CFAP61 CFAP68 CFAP69 CFAP74 CFAP77 CFAP90 CFAP97 CFAP97D1 CFD CFDP1 CFL1 CFL1P1 CFL2 CFLAR CGB7 CGGBP1 CGN CGREF1
CGRRF1 CHAC1 CHAC2 CHAF1A CHAF1B CHAMP1 CHCHD1 CHCHD10 CHCHD2 CHCHD3 CHCHD4 CHCHD5 CHCHD6 CHCHD7 CHD1L CHD3 CHD4 CHD6 CHD7 CHD8 CHD9 CHDH CHEK1 CHEK2 CHERP
CHFR CHGA CHGB CHIC1 CHIC2 CHKA CHKB CHKB-CPT1B CHLSN CHMP1A CHMP1B CHMP2B CHMP3 CHMP4A CHMP4B CHMP4C CHMP5 CHN1 CHORDC1 CHP1 CHPF CHPF2 CHPT1 CHRAC1 CHRM1
CHRNA5 CHRNB2 CHRNB4 CHRNE CHST10 CHST12 CHST14 CHST15 CHST3 CHST7 CHSY1 CHSY3 CHTF18 CHTF8 CHTOP CHURC1 CHURC1-FNTB CIAO1 CIAPIN1 CIART CIB1 CIB2 CIB3 CIC CIDECP1
CIITA CILP CIMIP2C CIMIP5 CIMIP6 CINP CIPC CIRBP CIRBP-AS1 CIRSR CISD1 CISD2 CISD3 CISH CIT CITED1 CITED2 CKAP2L CKAP4 CKAP5 CKB CKLF CKLF-CMTM1 CKS1B CKS2
CLASP1 CLASP2 CLASRP CLBA1 CLCC1 CLCF1 CLCN2 CLCN3 CLCN4 CLCN5 CLCN6 CLCN7 CLDN11 CLDN12 CLDN23 CLDN24 CLDN3 CLDN4 CLDN7 CLDN9 CLDND1 CLDND2 CLEC11A CLEC16A CLGN
CLHC1 CLIC3 CLIC4 CLINT1 CLIP1 CLIP2 CLK1 CLK2 CLK4 CLMB CLMN CLMP CLN3 CLN5 CLN6 CLN8 CLNS1A CLOCK CLP1 CLPB CLPP CLPSL2 CLPTM1 CLPTM1L CLPX
CLSPN CLSTN1 CLSTN2 CLSTN3 CLTA CLTB CLTC CLTCL1 CLU CLUH CLUHP3 CLYBL CMAS CMBL CMC1 CMC2 CMC4 CMIP CMPK1 CMPK2 CMSS1 CMTM3 CMTM4 CMTM7 CMTM8
CMTR1 CMTR2 CMYA5 CNBP CNDP2 CNEP1R1 CNIH1 CNIH3 CNIH4 CNKSR1 CNKSR3 CNNM1 CNNM2 CNNM3 CNNM4 CNOT1 CNOT10 CNOT11 CNOT2 CNOT3 CNOT4 CNOT6 CNOT6L CNOT7 CNOT8
CNP CNPPD1 CNPY2 CNPY3 CNPY4 CNR1 CNRIP1 CNST CNTD1 CNTLN CNTNAP2 CNTROB COA1 COA3 COA4 COA5 COA6 COA7 COA8 COASY COBL COBLL1 COCH COG1 COG2
COG3 COG4 COG5 COG7 COG8 COIL COL12A1 COL13A1 COL14A1 COL18A1 COL19A1 COL1A1 COL20A1 COL23A1 COL26A1 COL27A1 COL2A1 COL4A3 COL4A4 COL5A1 COL6A4P1 COL9A3 COLEC12 COLGALT1 COMMD1
COMMD10 COMMD2 COMMD3 COMMD3-BMI1 COMMD4 COMMD5 COMMD6 COMMD7 COMMD8 COMMD9 COMT COMTD1 COPA COPB1 COPB2 COPE COPG1 COPG2 COPRS COPS3 COPS4 COPS5 COPS6 COPS7A COPS7B
COPS8 COPZ1 COQ10A COQ10B COQ2 COQ3 COQ4 COQ5 COQ6 COQ7 COQ8A COQ8B COQ9 CORO1A CORO1B CORO1C CORO2A CORO2B CORO7 CORO7-PAM16 COTL1 COX10 COX11 COX14 COX15
COX16 COX17 COX18 COX19 COX20 COX4I1 COX5A COX5B COX6A1 COX6C COX7A2 COX7A2L COX7C COX8A COXFA4L3 CPA3 CPAP CPD CPE CPEB1 CPEB2 CPEB3 CPEB4 CPLANE1 CPLX2
CPLX3 CPNE1 CPNE3 CPNE4 CRYBG1 CSTPP1 CYBC1 CYREN CZIB DCPH1 DEMA1 DIPK2A DMAC2 DMAC2L DNAAF19 DNAAF8 DNAI7 DOCK8-AS1 DORIP1 EMSY EPCIP-AS1 EPOP ERG28 FAAP100 FAAP20
FAAP24 FAM174C FAM241A FAM241B FERRY3 FIMP1 FIRRM FMC1 FSAF1 GATD3 GET3 GON7 GPAT3 GPAT4 GPRASP3 GRK3 HAPSTR1 HDHD5-AS1 HDIP1 HIKESHI HPF1 HROB IFT38 IFTAP IL40
INAVA INTS13 INTS15 IRX2-DT KICS2 KNL1 KYAT1 KYAT3 LIAT1 LINC01621 LINC02897 LINC02908 LINC02913 LINC03042 LTAP1 MAB21L4 MACIR MAIP1 MAPDA MCUB MEIOC METTL26 MICOS13 MIR1915HG MISO1
MIX23 MRNIP MTNAP1 MTRES1 MTRFR MYG1 NAXD NAXE NCBP3 NDUFAF8 NICOL1 NKAPD1 NOCT NOPCHAP1 ODAD1 ODAD3 ODR4 PAK6-AS1 PAXX PCOTH PEX39 PGCKA1 PHAF1 PIERCE1 POLR1G
POPDC1 POPDC1-AS1 PRMT2IP PRXL2C QNG1 QTGAL RAB5IF RBIS REX1BD RIMOC1 RIOX1 RLIG1 RMC1 RMP64 RNF32-DT RPP38-DT RTL10 RTRAF RUSF1 SAMTOR SELENOH SGF29 SHFL SHLD1 SLF1
SLIRP-OT1 SMIM29 SNHG32 SPACA9 SPINDOC SPOUT1 SPRING1 STMP1 STUM TEDC1 TEDC2 TEX44 TIMM29 TLE5 TMEM121B TMEM132E-DT TMEM250 TMEM267 TMEM268 TOP6BL TRAPPC14 TRIR TRMO TSLIG2 TWNK
UQCC4 UQCC6 UTP4 VMA22 VPS35L VPS50 WDCP XTBD1 YJU2 YJU2B YWHAH-AS1 ZFTA ZNF22-AS1
